# Etiocobalamin

Organism: Homo sapiens
Source: DSigDB
Evidence: text mining of abstracts

Genes named with it (17):
- ASPA (aspartoacylase): PMID 22365989, 24658070, 21502587, 22609532, 23299310, 20654625
- C1S (complement C1s): PMID 22566921, 22966085, 21738388, 21788512, 24727912
- C5AR1 (complement C5a receptor 1): PMID 24067070, 24607885, 22941511, 23427256, 24740152, 20193965
- CFB (complement factor B): PMID 20554803, 22365989, 23624872, 22609532, 20065024, 24739633
- CFD (complement factor D): PMID 24658070, 21893562, 24667818, 22223606, 24172223, 22518841
- CFH (complement factor H): PMID 20106822, 19825847, 21127893, 22918646, 20510150, 22922150
- CHUK (component of inhibitor of nuclear factor kappa B kinase complex): PMID 22351927, 24497610, 24369075, 24369075, 24369075, 24475189
- EFEMP2 (EGF-like fibulin extracellular matrix protein 2): PMID 21723612, 20004473, 24658070, 19898926, 23028050, 21893562
- F9 (coagulation factor IX): PMID 24279761, 22051180, 21865552, 23401592, 19927329, 21738388
- IL6 (interleukin 6): PMID 20800895, 22750071, 23609293, 23609293, 24259392, 24231522
- IRF6 (interferon regulatory factor 6): PMID 23921639, 24055365, 24578132, 20357250, 23609293, 20413727
- MCL1 (MCL1 apoptosis regulator, BCL2 family member): PMID 20526633, 20956547, 22410797, 21902819, 24594571, 20399168
- NCAPG (non-SMC condensin I complex subunit G): PMID 20865645, 20526633, 22410797, 20108004, 22246034, 21902819
- OPTN (optineurin): PMID 20675597, 23627412, 19927329, 23609293, 23537925, 21587103
- RHO (rhodopsin): PMID 21467172, 24550392, 24550392, 21738388, 20720227, 20711704
- TLR4 (toll like receptor 4): PMID 20800895, 24036988, 22750071, 20357250, 24259392, 20413727
- TNF (tumor necrosis factor): PMID 22272616, 22541243, 23859135, 24055365, 24596461, 21738388
